imiquimod
Homo sapiens, DrugCentral

Targets (4):
- ADORA2A (adenosine A2a receptor): pKi 5.525; gpcr
- ADRA1D (adrenoceptor alpha 1D): pKi 5.89; gpcr
- HRH2 (histamine receptor H2): pKi 5.829; gpcr
- TLR7 (toll like receptor 7): agonist; mechanism of action; pEC50 4.97; membrane receptor
